GO term: extraocular skeletal muscle development
Species: Bos taurus
Database: Gene Ontology annotations
Description: The process whose specific outcome is the progression of the extraocular skeletal muscle over time, from its formation to the mature structure. The extraocular muscle is derived from cranial mesoderm and controls eye movements. The muscle begins its development with the differentiation of the muscle cells and ends with the mature muscle. An example of this process is found in Mus musculus.
Identifier: GO:0002074
Parent terms: is a skeletal muscle tissue development; is a skeletal muscle organ development; part of camera-type eye development
Aspect: biological process
Evidence codes: IEA electronic annotation; ISS sequence or structural similarity

Genes annotated directly (1):
- FOXL2 (forkhead box L2): involved in, ISS; IEA
